Malar flattening
Homo sapiens, DisGeNET, all sources

UMLS: C1858085
Class: Anatomical Abnormality

Score 0.3 or more (1):
MYSM1

Score 0.1 to 0.3 (189):
ACAN AGL APC ARVCF ATP6V1A ATP6V1E1 ATRX KIF1A BCR BGN BLM BMP2 BMP4 BUB1B RUNX2 SERPINH1 CDH11 COL1A1 COL2A1 COL9A1 COL9A2 COL9A3 COL11A1 COL11A2 COMT
CRKL CTSK DHODH DNMT3B SLC26A2 DVL1 DVL3 ERF ACSL4 FBN1 FGFR1 FGFR3 FGFR2 FOXC1 FLNA FLNB FZD2 GATA1 GLI2 GP1BB GRIA3 HBA1 HBA2 HSPG2 INPPL1
KCNJ2 KIF22 LBR LIFR LMNA LRP2 LRP4 SMAD3 SMAD4 MAF MAN2B1 MECP2 MGP MYH3 NDP NF1 NFIX TONSL NGF NONO NOTCH3 NTRK1 ROR2 DDR2 PAX3
PDE4D PEX1 PEX7 PEX12 PIGA PIK3R1 POLE POR POU1F1 PRKAR1A MAPK1 PTH1R NECTIN1 PYCR1 RREB1 SHH SIX3 SLC6A8 SNRPB TAT TBX1 TCOF1 TFAP2A TFAP2B TGFBR1
TGFBR2 TRPS1 HIRA TWIST1 UBE2A UFD1 WNT5A YY1 PCGF2 LZTR1 LTBP4 TP63 DCHS1 BANF1 HERC1 PLOD3 ZNHIT3 EFTUD2 TBX4 POLR1C SEC24C SEMA3E CUL7 AMMECR1 MED12
HUWE1 GPC6 PQBP1 LRPPRC SF3B4 SEC23A EBP STAG2 RAI1 POLR3A MAN1B1 CILK1 RAB3GAP1 POGZ SLC35D1 SATB2 OBSL1 TGDS ATP6V0A2 KCNE5 RAB3GAP2 COG4 SH2B1 SETBP1 ZBTB20
SETD2 PYCR2 NSDHL TBX22 SOST POLR1D RDH11 RLIM LARP7 RAB23 PRMT7 ADAMTSL4 ASXL2 POMGNT1 CHD7 PIGV MBD5 FAM20C ARID1B TMEM237 FAT4 TBL1XR1 EHMT1 SLC2A10 CCDC8
LOXL3 SHANK3 RSPRY1 SCARF2 GORAB SP7 CANT1 B3GALT6 GSC CCBE1 ESCO2 JMJD1C KIF7 RNU4ATAC
